Organism: Arabidopsis thaliana
Source: Gene Ontology annotations
Aspect: biological process
Evidence codes: IBA biological aspect of ancestor; IDA direct assay; IEA electronic annotation; IEP expression pattern; IMP mutant phenotype

Genes annotated directly (16):
- EMB25 (DEAD/DEAH box helicase): involved in, IMP PMID:28346704
- RAP (RAP): acts upstream of or within, IMP PMID:24585838 | involved in, IBA; IEA
- AT5G46580 (pentatricopeptide (PPR) repeat-containing protein): acts upstream of or within, IMP PMID:26800847
- BPG2 (P-loop containing nucleoside triphosphate hydrolases superfamily protein): involved in, IMP PMID:19919572; IBA
- AT3G24506 (uncharacterized protein): acts upstream of or within, IEP PMID:31937683
- RHON1 (Rho termination factor): acts upstream of or within, IMP PMID:22735703 | involved in, IBA
- RH39 (RH39): acts upstream of or within, IMP PMID:20561259
- AT3G46630 (DCL protein (DUF3223)): involved in, IBA; IEA
- CP33 (chloroplast RNA-binding protein 33): acts upstream of or within, IMP PMID:27743418 | involved in, IBA
- AT1G12800 (Nucleic acid-binding, OB-fold-like protein): acts upstream of or within, IDA PMID:26031782
- AT1G45230 (DCL protein (DUF3223)): involved in, IMP PMID:15197595; IBA; IEA
- AT3G28460 (methyltransferase): acts upstream of or within, IMP PMID:34015128
- EMB3113 (Ribosomal protein S5 family protein): acts upstream of or within, IMP PMID:27006483
- AT2G25870 (haloacid dehalogenase-like hydrolase family protein): acts upstream of or within, IMP PMID:25810095
- AT2G17240 (arginine/serine-rich-like splicing factor): acts upstream of or within, IEP PMID:31937683
- RNEE/G (RNAse E/G-like protein): acts upstream of or within, IMP PMID:22735703

Genes annotated directly: involved in, IBA (9):
- AT1G01080 (RNA-binding (RRM/RBD/RNP motifs) family protein)
- AT1G60000 (RNA-binding (RRM/RBD/RNP motifs) family protein)
- AT2G31150 (ATP binding / ATPase)
- AT2G37220 (RNA-binding (RRM/RBD/RNP motifs) family protein)
- AT5G62440 (EMB514 (DUF3223))
- CP29 (chloroplast RNA-binding protein 29)
- CP31B (chloroplast RNA-binding protein 31B)
- PSRP2 (RNA-binding (RRM/RBD/RNP motifs) family protein)
- RBP31 (31-kDa RNA binding protein)

GO term: chloroplast rRNA processing
Any rRNA processing that takes place in chloroplast.
Identifier: GO:1901259
Parent terms: is a rRNA processing
